# Pyomyositis

Organism: Homo sapiens
Source: Enrichr library Rare Diseases AutoRIF Gene Lists
Set type: genes associated with a disease
Resource: https://amp.pharm.mssm.edu/geneshot/

Genes (35):
- CR1 (complement C3b/C4b receptor 1 (Knops blood group))
- SMPD1 (sphingomyelin phosphodiesterase 1)
- ITCH (itchy E3 ubiquitin protein ligase)
- ARC (activity regulated cytoskeleton associated protein)
- C2 (complement C2)
- PIP (prolactin induced protein)
- BCR (BCR activator of RhoGEF and GTPase)
- ADM (adrenomedullin)
- GPI (glucose-6-phosphate isomerase)
- SRI (sorcin)
- VDR (vitamin D receptor)
- LUM (lumican)
- CHAD (chondroadherin)
- CRP (C-reactive protein)
- AIRE (autoimmune regulator)
- MIF (macrophage migration inhibitory factor)
- GALE (UDP-galactose-4-epimerase)
- MAL (mal, T cell differentiation protein (MAL blood group))
- GAN (gigaxonin)
- ASL (argininosuccinate lyase)
- CHIA (chitinase acidic)
- DPT (dermatopontin)
- MARS1 (methionyl-tRNA synthetase 1)
- HLA-B (major histocompatibility complex, class I, B)
- BAD (BCL2 associated agonist of cell death)
- C3 (complement C3)
- HGS (hepatocyte growth factor-regulated tyrosine kinase substrate)
- CD4 (CD4 molecule)
- FAS (Fas cell surface death receptor)
- ANG (angiogenin)
- MAK (male germ cell associated kinase)
- INHA (inhibin subunit alpha)
- TNN (tenascin N)
- COIL (coilin)
- HP (haptoglobin)
